eukaryotic initiation factor eIF2 binding
Drosophila melanogaster, Gene Ontology annotations

Binding to eukaryotic initiation factor eIF2, a protein complex involved in the initiation of ribosome-mediated translation.

Identifier: GO:0071074
Parent terms: is a translation initiation factor binding
Aspect: molecular function
Evidence codes: IBA biological aspect of ancestor

Genes annotated directly (1):
- eIF5 (eukaryotic translation initiation factor 5): enables, IBA
